cel-miR-2210
Caenorhabditis elegans, TargetScan Worm 6.2

Method: predicted from conserved seed matches in 3' UTRs; 8mer sites are usually the strongest, then 7mer-m8 and 7mer-A1

Predicted targets with a conserved site (29):
arx-6, slc-17.9, pgp-11, pqn-59, lhfp-4, ras-1, lgg-2, F57A8.1, C45G9.6, pept-3, ace-1, rap-2, F41C3.8, mttu-1, egl-30, gly-6, ddr-2, eif-2A, C14H10.3, frm-7, lep-5, F42H10.3, ZK822.1, git-1, bcl-11,
W03F8.2, klp-4, mnk-1, nhr-49
